Organism: Mus musculus
Source: Enrichr library MGI Mammalian Phenotype Level 4 2024
Set type: genes associated with a phenotype
Resource: http://www.informatics.jax.org/

Genes (9):
Gabrb1 Igsf1 Insm1 Lhx3 Lhx4 Med1 Sox2 Sox3 Zfhx3

Set: Decreased Thyroid-Stimulating Hormone Level MP:0005134
